Cellular Response to Topologically Incorrect Protein (GO:0035967)
Homo sapiens, Enrichr library GO Biological Process 2026

Set type: genes annotated to a Gene Ontology biological process
Resource: http://www.geneontology.org/

Genes (27):
HSPA1A, DNAJB12, HDAC6, BAX, TM7SF3, PACRG, HSF1, UBE2W, BAG3, DAXX, DNAJB14, VCP, ERN1, PRKN, DAB2IP, DERL1, PTPN1, HSPB8, CAV1, UFD1, OPTN, RHBDD1, TMBIM6, BAK1, STUB1,
DNAJC18, ATXN3
